increased pancreatic acinar cell number
Mus musculus, Mouse Genome Informatics, Mammalian Phenotype annotations of single-gene genotypes

increased number of the secretory cells of the exocrine pancreas that produce fluid containing digestive enzymes

Identifier: MP:0009159
Parent terms: is a abnormal pancreatic acinar cell morphology

Genes whose perturbation gives this phenotype (1):
- Prox1 (prospero homeobox 1): Prox1<tm1Gco>/Prox1<tm1Gco> PMID:16122728
